Calcitonin gene-related peptide (CALC)
Therapeutic Target Database, successful target



Drugs by highest clinical status
Approved: Eptinezumab
Phase 3: TEV-48125
Phase 2: ALD-403 (modulator)
Phase 1: PF-4427429 (modulator)
Discontinued in Phase 2: CGRP (modulator)
